# CL-104659

Organism: Homo sapiens
Source: Probes & Drugs

Targets (15):
- TUBB6 (tubulin beta 6 class V): biochemical pActivity 4.96
- TUBB (tubulin beta class I): biochemical pActivity 4.96
- TUBA1B (tubulin alpha 1b): biochemical pActivity 4.96
- TUBB2A (tubulin beta 2A class IIa): biochemical pActivity 4.96
- TUBA3C (tubulin alpha 3c): biochemical pActivity 4.96
- TUBA3E (tubulin alpha 3e): biochemical pActivity 4.96
- TUBA1C (tubulin alpha 1c): biochemical pActivity 4.96
- TUBA4A (tubulin alpha 4a): biochemical pActivity 4.96
- TUBB4B (tubulin beta 4B class IVb): biochemical pActivity 4.96
- TUBB4A (tubulin beta 4A class IVa): biochemical pActivity 4.96
- TUBB2B (tubulin beta 2B class IIb): biochemical pActivity 4.96
- TUBB8 (tubulin beta 8 class VIII): biochemical pActivity 4.96
- TUBA1A (tubulin alpha 1a): biochemical pActivity 4.96
- TUBB1 (tubulin beta 1 class VI): biochemical pActivity 4.96
- TUBB3 (tubulin beta 3 class III): biochemical pActivity 4.96
